NFIC (nuclear factor I C) (part 2 of 3)
Homo sapiens, UniBind robust binding sites

Method: ChIP-seq peaks with a well-placed motif match, within 1000 bases of a transcription start site; from most of the collection's experiments

Genes with a site, most supported first, continued:
ZNF511, ZNF511-PRAP1, ECHS1, MTG1, AC069287.3, ENSG00000289568, NLRP6, IFITM2, ENSG00000288681, IFITM1, B4GALNT4, PKP3, HRAS, LRRC56, RASSF7, LMNTD2, GATD1, GATD1-DT, PIDD1, CD151, MUC5AC, KCNQ1OT1, CDKN1C, SLC67A1, PHLDA2,
MRGPRE, LOC101927708, ENSG00000284639, PGAP2, C11orf40, TRIM68, AC113331.1, ENSG00000285498, HBG1, OR52D1, SMPD1, TPP1, AC091564.6, DCHS1, CYB5R2, NLRP10, TRIM66, RPL27A, DENND2B, ENSG00000255159, IPO7, AC132192.1, LINC02709, SBF2, LOC101928008,
AMPD3, IRAG1, MIR6124, ENSG00000254680, AC009806.1, LOC105376556, LINC00958, BTBD10, CYP2R1, ENSG00000254789, LINC02682, KCNJ11, GTF2H1, TMEM86A, NAV2, PRMT3, AC090707.2, LINC01495, LOC105376588, LGR4, LINC02742, DNAJC24, DCDC1, ELP4, IMMP1L,
WT1-AS, WT1, ENSG00000273677, ENSG00000278822, QSER1, DEPDC7, HIPK3, ENSG00000255207, C11orf91, ENSG00000255169, CAPRIN1, LOC101929918, CD44, CD44-DT, ENSG00000215380, PAMR1, FJX1, TRIM44, AC090692.2, MIR3973, RAG1, TRAF6, ENSG00000280331, AC021713.1, C11orf96,
AC087521.1, ENSG00000254427, CRY2, FREY1, AC068385.1, LARGE2, PHF21A, ENSG00000289990, ENSG00000255007, DGKZ, CHRM4, AC021573.1, ENSG00000243802, DDB2, AC018410.2, NR1H3, MADD, SPI1, MIR4487, SLC39A13, SLC39A13-AS1, RTN4RL2, SLC43A1, YPEL4, CLP1,
CTNND1, ENSG00000255146, LPXN, ZFP91, ENSG00000255073, OR10V2P, AP000640.1, ENSG00000270929, CD5, VPS37C, TMEM216, SAXO4, LOC105369329, MYRF, TMEM258, FEN1, MIR611, FADS3, RAB3IL1, BEST1, ASRGL1, AP003306.2, AP003064.2, B3GAT3, UBXN1,
LRRN4CL, BSCL2, POLR2G, TAF6L, AP001160.2, CHRM1, SPINDOC, NAA40, AP006333.2, DNAJC4, VEGFB, AP001453.1, FKBP2, LOC114841035, PPP1R14B, PPP1R14B-AS1, PRDX5, TRMT112, MIR7155, AP005273.2, RASGRP2, MAP4K2, CDC42BPG, MIR194-2HG, MAJIN,
TM7SF2, AP003068.1, POLA2, ENSG00000285816, AP000944.6, TIGD3, ENSG00000290057, NEAT1, ENSG00000277599, ENSG00000289883, AP000769.6, ENSG00000279243, ENSG00000290061, MALAT1, ENSG00000278217, TALAM1, SCYL1, MAP3K11, RELA, RELA-DT, RN7SL309P, CCDC85B, DRAP1, C11orf68, BANF1,
EIF1AD, RIN1, PELI3, ZDHHC24, ACTN3, TOP6BL, SPTBN2, LRFN4, MIR3163, ANKRD13D, PPP1CA, GPR152, CABP4, CDK2AP2, GSTP1, NDUFV1, NDUFV1-DT, AP003385.3, NUDT8, ENSG00000255147, UNC93B1, TCIRG1, ENSG00000289908, AP002807.1, CHKA,
ENSG00000255236, C11orf24, LOC105369363, GAL, TESMIN, AP000439.3, LINC02747, CCND1, LTO1, ANO1, AP000879.1, CTTN, ENSG00000246889, ACTE1P, NADSYN1, KRTAP5-10, AP000867.5, ENSG00000284625, FAM86C1P, ENSG00000291186, ENSG00000214534, PDE2A-AS1, ARAP1, MIR4692, ENSG00000289625,
RELT, ENSG00000256448, FAM168A, ENSG00000255136, RPS3, SNORD15A, GDPD5, SERPINH1, ENSG00000255326, TSKU, TSKU-AS1, GDPD4, PAK1, AP003680.1, TENM4-AS1, TENM4, PRCP, ENSG00000250257, DLG2, TMEM126B, SYTL2, PICALM, ENSG00000254699, ME3, AP003059.2,
FZD4, TMEM135, RAB38, NAALAD2, LINC02746, ENSG00000290774, SMCO4, VSTM5, ENSG00000250519, AMOTL1, ENDOD1, MTMR2, MAML2, ARHGAP42, ARHGAP42-AS1, YAP1, AP000942.2, BIRC2, ENSG00000288833, TMEM123, TMEM123-DT, MMP7, ENSG00000281655, LINC02552, CARD18,
ENSG00000255065, ALKBH8, SLC35F2, AP003123.1, AP002008.1, LAYN, SIK2, PPP2R1B, CFAP68, FDXACB1, ENSG00000258529, HSPB2, HSPB2-C11orf52, ENSG00000288070, NCAM1-AS2, MIR4301, ZW10, AP003170.3, HTR3A, RBM7, C11orf71, ENSG00000255663, REXO2, ENSG00000235910, PAFAH1B2,
ENSG00000254678, PCSK7, RNF214, FXYD2, AP001267.4, PHLDB1, DDX6, AP004609.3, BCL9L, H2AX, C2CD2L, DPAGT1, ABCG4, C1QTNF5, ENSG00000263873, AP001977.1, HSPA8, AP000926.2, CLMP, SCN3B, OR8Q1P, AP000866.6, MSANTD2, MSANTD2-AS1, ROBO3,
CCDC15, CCDC15-DT, PKNOX2, PKNOX2-DT, AP001893.3, RPUSD4, SIRAL1, DCPS, TIRAP-AS1, LOC105369558, KIRREL3-AS3, LINC02098, ZNF123P, ENSG00000289223, PRDM10, PRDM10-DT, LINC02873, NTM-AS3, GLB1L3, ENSG00000289399, SLC6A12, WNK1, AC004672.2, LINC00942, AC005342.2,
LINC00940, ENSG00000256721, AC005293.1, ENSG00000256902, AC005841.1, TEAD4, TSPAN9, AC005865.2, ENSG00000291189, ENSG00000243507, CRACR2A, ENSG00000283138, CCND2, ENSG00000285901, TIGAR, FERRY3, RAD51AP1, AC005906.2, PLEKHG6, RPL31P10, NCAPD2, MRPL51, ENSG00000255966, CHD4, ENSG00000285238,
ZNF384, ENSG00000289303, RNU6-781P, MLF2, P3H3, TPI1, ENO2, ATN1, MIR141, U47924.1, EMG1, PHB2, ENSG00000290146, C1RL, C1RL-AS1, RBP5, ACSM4, LOC100419928, GDF3, RPS20P29, SLC2A3, NECAP1, AC092746.1, AICDA, RPSAP51,
A2ML1, ENSG00000214826, LOC374443, LOC105369728, ENSG00000291107, GABARAPL1, STYK1, YBX3, SMIM10L1, AC134349.1, IQSEC3P2, LRP6, GPR19, CDKN1B, GPRC5D-AS1, EMP1, ATF7IP, RN7SKP134, PLBD1, PLBD1-AS1, AC007655.1, MGP, ARHGDIB, ENSG00000255727, PTPRO,
STRAP, DERA, C2CD5, ENSG00000250166, ETNK1, ETNK1-DT, LINC02909, DNAI7, ETFRF1, FAM133GP, LMNTD1, RASSF8, TM7SF3, REP15, KLHL42, MANSC4, AC009511.2, PTHLH, AC012150.1, AC012150.2, FAR2-AS1, LINC00941, PPIAP44, ENSG00000226472, ENSG00000290531,
AMN1, AMN1-AS1, BICD1, BICD1-AS1, YARS2, AC087588.3, SYT10, RNA5SP357, CPNE8, ENSG00000257718, SLC2A13, ENSG00000260943, PRICKLE1, TWF1, TMEM117, ENSG00000289046, SLC38A2, SLC38A4-AS1, AC025031.4, LOC124902923, PCED1B-AS1, RAPGEF3, SLC48A1, AC004241.4, HDAC7,
VDR, TMEM106C, ENSG00000279840, PFKM, KANSL2, CACNB3, DDX23, WNT10B, WNT1, DDN, DDN-AS1, TUBA1C, ENSG00000258101, C1QL4, DNAJC22, KCNH3, AC020612.4, MCRS1, FAM186B, PRPF40B, FMNL3, AQP5, LIMA1, POU6F1, SLC4A8,
SLC4A8-AS1, TAMALIN, ENSG00000257649, KRT89P, SPRYD3, SLC61A1, SP1, TARBP2, AC023509.3, HOXC13, HOXC13-AS, CBX5, SCAT2, NFE2, ENSG00000258086, AC079313.2, ENSG00000179899, RDH5, CD63-AS1, GDF11, PYM1, DGKA, IKZF4, RPL41, MYL6,
MYL6B-AS1, RNF41, NXPH4, GLI1, ARHGAP9, MARS1, ARHGEF25, CDK4, CYP27B1, AC025165.4, ENSG00000257953, CTDSP2, LINC03235, ATP23, LRIG3, LRIG3-DT, MON2, MIRLET7I, LINC01465, MIRLET7IHG, AC048341.2, ENSG00000243024, XPOT, AC078962.1, GNS,
ENSG00000288591, MSRB3, KRT18P60, LINC02454, LOC105369187, RPSAP52, HMGA2-AS1, ENSG00000256083, GRIP1, GGTA2P, SAXO6, RAP1B, ENSG00000289173, YEATS4, BEST3, KCNMB4, AC025575.2, AC090109.1, ENSG00000257113, LINC02882, ENSG00000257364, GLIPR1, ENSG00000257497, PHLDA1, ENSG00000257839,
LNCOG, LINC02424, SYT1, RNA5SP363, METTL25, CCDC59, TMTC2, AC091214.1, LOC107984536, AC090679.2, RASSF9, ENSG00000289384, KITLG, LOC105369885, ENSG00000257725, LUM, DCN, ENSG00000257345, ENSG00000257512, SOCS2, SOCS2-AS1, ENSG00000186076, LOC105369911, PLXNC1, AC073655.3,
AC073655.1, MIR5700, LOC100287148, VEZT, FGD6, ENSG00000289510, LINC02410, ENSG00000283422, ELK3, CDK17, SLC9A7P1, TMPO, TMPO-AS1, BLTP3B, BLTP3B-DT, SCYL2, DEPDC4, NR1H4, ANO4, ARL1, DRAM1, TTC41P, TDG, UQCC6, ENSG00000288744,
HCFC2, GLT8D2, TXNRD1-AS1, TXNRD1, EID3, SLC41A2, ENSG00000289387, NUAK1, CKAP4, AC079174.1, TCP11L2, POLR3B, AC007695.1, CRY1, AC078929.1, WSCD2, FICD, LINC01498, CORO1C, AC087893.2, DAO, FAM222A, IFT81, ANAPC7, ENSG00000258011,
ARPC3, PPP1CC, ENSG00000279925, SH2B3, ATXN2, ATXN2-AS, ERP29, AC073575.2, HECTD4, RPH3A, TPCN1, PLBD2, AC078880.2, AC125603.3, SPRING1, RNFT2, AC083806.3, ENSG00000290033, TESC, ENSG00000258285, AC131159.1, VSIG10, TMEM233, PRKAB1-AS1, RNU4-2,
RNF10, LOC128071547, CABP1, CABP1-DT, UNC119B, SPPL3, ENSG00000286493, P2RX7, KDM2B, ENSG00000256742, AC084018.1, HPD, ENSG00000257097, AC026333.3, CCDC62, OGFOD2, ABCB9, ENSG00000256028, CDK2AP1, ATP6V0A2, AC068790.2, CCDC92, ZNF664, ENSG00000274874, ENSG00000278973,
ENSG00000280444, SCARB1, MIR5188, ENSG00000280117, AC122688.5, ENSG00000279283, EP400, PXMP2, POLE, ENSG00000256632, ANKLE2, RNU6-327P, ENSG00000284679, CNN2P12, CRYL1, RPSAP54, LATS2, SKA3, MRPL57, ZDHHC20, RNU6-59P, MICU2, RPLP1P13, LINC00327, LOC124903135,
TNFRSF19, ENSG00000273167, C1QTNF9, PARP4, RNF6, AL138966.2, CDK8, AL160035.1, RBBP8P2, RPL21, ENSG00000234772, ENSG00000275294, ENSG00000289827, LNX2, ENSG00000186184, PAN3, ENSG00000261485, LINC00426, ENSG00000289302, ENSG00000225039, UBE2L5, TEX26-AS2, STARD13-AS, STARD13, AL627232.1,
AL139383.1, SOHLH2, CCDC169, CCDC169-SOHLH2, ENSG00000215486, SMAD9, ALG5, EXOSC8, SUPT20H, POSTN, TRPC4, ENSG00000287477, LHFPL6, FOXO1, KBTBD7, RGCC, MIR5006, DGKH, ENSG00000271216, ENSG00000229928, AL512506.1, ENSG00000289852, LOC105370185, AL359706.1, RN7SKP4,
ENSG00000277358, TPT1, ENSG00000170919, COG3, LCP1, LINC00563, RUBCNL, ENSG00000241353, LINC01198, SUCLA2, NUDT15, FNDC3A, AL161421.1, ARL11, ENSG00000176124, RNASEH2B, ENSG00000233672, GUCY1B2, WDFY2, DHRS12, ENSG00000231856, UTP14C, NEK3, MRPS31P5, CKAP2,
CKAP2-DT, DIAPH3, ENSG00000232380, LINC00383, LOC124900344, RNY1P5, LMO7-AS1, ENSG00000224933, CLN5, ENSG00000283208, FBXL3, MYCBP2-AS1, AC001226.1, OBI1, RBM26, RBM26-AS1, AL136442.1, SPRY2, AL445255.1, SLITRK6, ENSG00000289204, GPR180, ENSG00000289887, ENSG00000286334, ENSG00000260992,
ZIC5, AL355338.1, ASNSP3, TMTC4, ENSG00000289594, ENSG00000229938, COL4A2-AS1, NAXD, NAXD-AS1, CARS2, ANKRD10, AL442128.2, AL353704.1, SPACA7, ATP11A, ENSG00000274922, MCF2L, PCID2, CUL4A, DCUN1D2, SLC9D1, TFDP1, CDC16, UPF3A, CHAMP1,
LOC100422528, SSBP3P5, CCNB1IP1, TEP1, PIP4P1, RPS26P9, ANG, RNASE4, ENSG00000259171, RNASE7, ZNF219, TMEM253, AL161668.1, RN7SL650P, CHD8, SALL2, ENSG00000256221, TRD-AS1, TRAJ8, TRAJ7, OXA1L, OXA1L-DT, REM2, BCL2L2, PPP1R3E,
ENSG00000157306, DHRS4, DHRS4-AS1, PCK2, DCAF11, IPO4, AL136295.17, TINF2, ENSG00000289979, LTB4R, NFATC4, KHNYN, CBLN3, STXBP6, ENSG00000257976, SCFD1, RPL27P1, AL121852.1, HECTD1, ARHGAP5, ENSG00000258655, NPAS3, ENSG00000151327, SEPTIN7P1, LOC112268136,
LINC00639, SEC23A, SEC23A-AS1, TRAPPC6B, ENSG00000258671, FBXO33, ENSG00000286099, ENSG00000251363, ENSG00000258998, PRPF39, PRPF39-DT, FKBP3, FANCM, MIS18BP1, RPL36AL, MGAT2, DNAAF2, KLHDC1, KLHDC2, ENSG00000214900, RN7SKP193, CDKL1, AL359397.1, AL358334.1, PYGL,
ENSG00000258711, TRIM9, LINC00640, ENSG00000258537, FRMD6, ENSG00000258694, GNPNAT1, GNPNAT1-DT, ENSG00000258503, AL365295.1, SAMD4A, ATG14, KTN1, KTN1-AS1, ARMH4, RNU6-341P, JKAMP, PPM1A, SIX1, MNAT1, LINC03033, LINC01303, ENSG00000259093, RHOJ, ESR2,
AL161756.1, AL122035.2, PLEKHG3, SPTB, ENSG00000288779, MIR4708, FUT8, ENSG00000276116, PALS1, VTI1B, RN7SL369P, ZFYVE26, ENSG00000258623, AL133313.1, LOC107984709, ZFP36L1, ACTN1, ENSG00000280073, SLC8A3, ENSG00000259033, AC004817.5, SIPA1L1, SIPA1L1-AS1, MIR7843, RBM25,
ENSG00000258813, PSEN1, RIOX1, ACOT6, DNAL1, PNMA1, MIR4505, AC005480.1, BBOF1, ENTPD5, LTBP2, ENSG00000222604, YLPM1, DLST, ACYP1, ZC2HC1C, NEK9, AL049780.2, ENSG00000259687, JDP2, ENSG00000259319, ENSG00000289918, BATF, TGFB3, GPATCH2L,
AC016526.4, AF111169.3, ANGEL1, LINC01629, IRF2BPL, AC007686.3, ENSG00000289347, ENSG00000258917, ADCK1, STON2, GALC, HISLA, PTPN21, AL162171.1, ZC3H14, EML5, TTC8, EFCAB11, ENSG00000259053, ENSG00000275198, CALM1, AL096869.3, AL139193.1, DGLUCY, AL135818.3,
CCDC88C, PPP4R3A, ENSG00000279286, TC2N, FBLN5, CPSF2, NDUFB1, UBR7, GON7, SERPINA6, SERPINA5, BDKRB1, ATG2B, GSKIP, LINC01550, EVL, ENSG00000258982, YY1, SLC25A29, WARS1, WDR25, BEGAIN, LINC00523, MIR655, RPL26P4,
PPP2R5C, ENSG00000289049, DYNC1H1, WDR20, MOK, ZNF839, ANKRD9, RCOR1, AL132801.1, ENSG00000270705, AL161669.3, MARK3, BAG5, COA8, ENSG00000256500, AL132712.1, C14orf180, AKT1, ZBTB42, ENSG00000279140, AHNAK2, CDCA4, LOC124903398, NUDT14, ENSG00000257622,
PACS2, BRF1, ENSG00000279495, IGHD1-14, NIPA2, TUBGCP5, MIR4715, OCA2, ENSG00000248334, GOLGA8M, ENSG00000271616, ENSG00000291258, APBA2, AC127522.1, TJP1, AC022613.2, ARHGAP11B-DT, ARHGAP11B, RN7SL82P, FMN1, ENSG00000288726, AC009268.3, AVEN, EMC7, PGBD4,
NOP10, NUTM1, LPCAT4, ENSG00000231409, AQR, DPH6, DPH6-DT, ENSG00000261635, AC078909.1, SPRED1, ENSG00000175779, THBS1, ENSG00000278621, GPR176-DT, ANKRD63, BAHD1, CHST14, RPL9P27, C15orf62, VPS18, AC020661.2, EXD1, NUSAP1, NDUFAF1, ITPKA,
LOC105370791, PLA2G4D, RNU6-188P, AC090510.2, CDAN1, TUBGCP4, ZSCAN29, TP53BP1, MAP1A, B2M, PATL2, DUOXA1, AC051619.6, AC051619.7, AC051619.8, ENSG00000259354, BLOC1S6, ENSG00000260170, AC090527.3, DUT, DUT-AS1, CEP152, ENSG00000259700, AHCYP7, SPPL2A,
TIPE3, LYSMD2, RNU6-90P, ENSG00000259712, ENSG00000259709, GNB5, ENSG00000259577, MYO5C, ATOSA, ENSG00000259301, ENSG00000280362, NEDD4, ENSG00000260870, POLR2M, ENSG00000259477, ALDH1A2, ENSG00000259285, LIPC, MINDY2, MINDY2-DT, ENSG00000241640, MIR2116, ICE2, RORA-AS1, ENSG00000289547,
ENSG00000260375, ENSG00000291257, TLN2, SNX22, ZNF609, SPG21, MTFMT, CLPX, RNU5A-1, RNU5B-1, IGDCC4, DPP8, HACD3, AC011939.3, DIS3L, AC093334.1, SMASR, SMAD3, ENSG00000259347, SMAD3-AS1, C15orf61, IQCH-AS1, FEM1B, ENSG00000260657, CORO2B,
ENSG00000259265, AC027088.2, PAQR5, AC048383.1, LINC02205, UACA, LRRC49, PKM, ADPGK, ADPGK-AS1, MRPS15P1, NPTN, ISLR, LOC124903523, CCDC33, UBL7, UBL7-DT, AC100835.1, CLK3, PPCDC, COMMD4, PTPN9, IMP3, AC105020.6, SNX33,
ETFA, LINGO1, ENSG00000280359, AC104758.2, CIB2, PSMA4, CHRNB4, MORF4L1, MIR184, BCL2A1, IL16, ENSG00000259692, RPS17, ENSG00000278013, ENSG00000284803, CPEB1, CPEB1-AS1, ADAMTSL3, UBE2Q2P12, LOC102724135, WDR73, NMB, ZNF592, PDE8A, ENSG00000259489,
ENSG00000261549, FANCI, POLG, POLG-DT, POLGARF, MIR9-3, TICRR, KIF7, MESP1, MESP2, ANPEP, GDPGP1, CIB1, ENSG00000284626, RN7SL736P, IQGAP1, CRTC3, FES, MAN2A2, UNC45A, ENSG00000258665, ENSG00000289066, ENSG00000289017, RGMA, ENSG00000289464,
ENSG00000251209, AC024651.2, ENSG00000259424, SYNM, ENSG00000259475, AC015660.5, LINS1, ASB7, ENSG00000259579, ALDH1A3-AS1, ENSG00000259755, TARS3, UBE2Q2P13, FAM138E, DDX11L10, HBAP1, HBA2, ENSG00000290038, HBQ1, ENSG00000286901, DECR2, RAB11FIP3, ENSG00000230428, PIGQ, NHLRC4,
METTL26, MCRIP2, RHBDL1, ANTKMT, HAGHL, CCDC78, RPUSD1, CHTF18, SSTR5, SSTR5-AS1, UBE2I, AC120498.9, TELO2, TMEM204, JPT2, MAPK8IP3, NUBP2, HAGH, FAHD1, NPW, NHERF2, BRICD5, ECI1-AS1, RNPS1, ENSG00000260778,
TBC1D24, ATP6V0C, AMDHD2, PRSS27, ELOB, AC092117.1, PRSS41, PRSS21, LOC101929566, FLYWCH2, FLYWCH1, KREMEN2, TNFRSF12A, CLDN6, HCFC1R1, THOC6, MEFV, CREBBP, LOC105371062, PAM16, ENSG00000280063, AC020663.2, AC020663.3, GLYR1, PPL,
C16orf89, ENSG00000260289, CARHSP1, CARHSP1-DT, CIITA, SOCS1, PRM3, LOC124900380, ENSG00000262703, ZC3H7A, AC010333.3, MIR193BHG, KIAA2013P1, NTAN1, AC009152.6, XYLT1, ENSG00000259929, ENSG00000260430, TMC5-AS1, KNOP1, ACSM5, ACSM1, REXO5, ERI2, DCUN1D3,
DNAH3, ENSG00000258186, ENSG00000291073, EEF2K, POLR3E, RN7SKP23, COG7, LOC124903667, GGA2, NDUFAB1, PLK1, LINC01567, TNRC6A, SLC5A11, AC133552.5, ZKSCAN2, ZKSCAN2-DT, IL4R, AC106739.1, NUPR1, SULT1A2, ATXN2L, AC145285.3, ATP2A1, ATP2A1-AS1,
RABEP2, ENSG00000290680, QPRT, SPN, ENSG00000289181, MAZ, AC009133.2, MVP, ENSG00000238045, CDIPT, CDIPTOSP, AC120114.2, SEZ6L2, ASPHD1, TMEM219, LOC112694756, ALDOA, AC093512.1, TBX6, YPEL3, YPEL3-DT, GDPD3, MAPK3, SMG1P5, ENSG00000273724,
ENSG00000260219, ZNF48, ZNF688, ZNF785, AC093249.2, PHKG2, RNF40, CFAP119, ENSG00000280211, ZNF668, ZNF646, KAT8, AC135050.5, ITGAX, AC093520.1, RUSF1, RUSF1-DT, AHSP, ENSG00000261259, ENSG00000259897, SHCBP1, HDIP1, LONP2, NKD1, LOC107984901,
CHD9NB, AC007491.1, ENSG00000245694, IRX5, ENSG00000289307, MMP2, ENSG00000279030, GNAO1-DT, GNAO1, MT1IP, MT1X, ENSG00000259827, CETP, RSPRY1, PSME3IP1, CX3CL1, DOK4, ADGRG1, CNGB1, CFAP20, ENSG00000260927, ENSG00000260186, SLC38A7, GOT2, ENSG00000245768,
ENSG00000259846, ENSG00000278893, AC012325.1, CMTM2, AC018557.3, CBFB, HSF4, NOL3, MATCAP1, EXOC3L1, ENSG00000280163, PLEKHG4, ZDHHC1, HSD11B2, AC009061.1, RIPOR1, ENSG00000280214, AC027682.4, CARMIL2, ENKD1, C16orf86, AC010530.1, EDC4, ENSG00000261884, DPEP2,
ENSG00000262962, AC020978.5, ENSG00000261395, AC099314.1, UTP4, CHTF8, DERPC, ENSG00000260914, TERF2, CYB5B, NFAT5, MIR1538, WWP2, PDXDC2P-NPIPB14P, PDXDC2P, ENSG00000290709, PDPR, EXOSC6, ENSG00000221514, IL34, MTSS2, ENSG00000260156, DHX38, TXNL4B, LINC01572,
WDR59, ZNRF1, GABARAPL2, ADAT1, AC009139.1, NUDT7, AC027279.2, ATMIN, ENSG00000260213, BCO1, CMIP, MPHOSPH6, ENSG00000261029, NECAB2, TAF1C, COTL1, KLHL36, ENSG00000260340, LINC02139, CLMB, AC009154.2, AC010531.5, FBXO31, MAP1LC3B, ENSG00000260498,
SLC7A5, AC138512.1, ZFPM1, PIEZO1, PABPN1L, CBFA2T3, AC135782.2, CDH15, ANKRD11, ANKRD11-AS2, ENSG00000287351, RNU6-430P, RPL13, ENSG00000200084, CPNE7, SPATA2L, VPS9D1-AS1, TCF25, TUBB3, AC092143.2, DEF8, URAHP, TLCD3A, AC087392.5, MYO1C,
RILP, TLCD2, MIR22, RPA1, SMYD4, RTN4RL1, AC090617.1, SMG6, SRR, MNT, PAFAH1B1, TRPV3, EMC6, TAX1BP3, CAMKK1, ANKFY1, UBE2G1, PELP1, RPS12P29, PELP1-DT, TM4SF5, ENSG00000280254, PLD2, MINK1, CHRNE,
CAMTA2, AC004771.3, ENSG00000262678, KIF1C, INCA1, ZNF594, ZNF594-DT, NUP88, RPAIN, AC004148.1, NLRP1, PIMREG, SPICP3, BACC1, ASGR1, ELP5, CTDNEP1, SLC2A4, YBX2, GPS2, TMEM95, AC026954.3, TNK1, PLSCR3, AC113189.3,
ZBTB4, TNFSF13, AC016876.3, SENP3, CD68, PER1, VAMP2, ENSG00000263620, AURKB, RANGRF, RNF222, NDEL1, SCO1, ADPRM, ZNF18, ENSG00000289910, ELAC2, MIR548H3, ENSG00000227790, ENSG00000290377, ADORA2B, PIGL, MIR1288, CENPV, TRPV2,
SNHG29, ENSG00000277108, ZNF624, AC098850.2, MED9, ENSG00000280198, DRG2, LLGL1, FLII, ENSG00000262074, AC007952.4, SNORD3D, EPN2, MFAP4, RNF112, RPS2P46, ALDH3A2, SPECC1, CCDC144CP, AC087393.2, USP22, MAP2K3, LOC100533653, FTLP13, LOC124900402,
ENSG00000263788, AC061975.4, VTN, RPL23A, RPL31P58, FLOT2, AC024267.6, DHRS13, MYO18A, ANKRD13B, RNU6-920P, AC104564.5, TBC1D29P, AC005562.1, ENSG00000248121, ENSG00000290395, ENSG00000290928, ENSG00000265798, ENSG00000265118, EVI2A, ENSG00000278977, MIR365BHG, AC007923.4, ENSG00000277511, C17orf75,
CDK5R1, LOC105371734, H2BN1, CCL2, ENSG00000278860, ENSG00000289211, TOMM20P2, MMP28, ENSG00000271013, LOC105371749, PIGW, MYO19, GGNBP2, ENSG00000275613, RPS2P49, TADA2A, DUSP14, MRPL45, LOC101929494, AC006449.1, EPOP, MIR4726, LOC105371762, PIP4K2B, ENSG00000280177,
PNMT, MIR6884, THRA, ENSG00000279199, ENSG00000287644, LOC105371773, KRT40, KRTAP2-3, MIR6510, JUP, P3H4, ODAD4, STAT5A, STAT3, CAVIN1, MIR548AT, AC107993.1, HSD17B1, COASY, PLEKHH3, CNTNAP1, CCR10, ENSG00000267765, EZH1, AC100793.4,
VAT1, NBR1, DUSP3, ENSG00000267604, ENSG00000261514, PYY, TMUB2, ASB16-AS1, ATXN7L3, MIR6782, UBTF, AC003102.1, ENSG00000288877, AC003043.2, ITGA2B, NMT1, C1QL1, ACBD4, HEXIM1, AC142472.1, PLEKHM1, CRHR1, SPPL2C, KANSL1, ENSG00000261575,
ENSG00000291018, WNT3, MIR5089, ITGB3, ENSG00000259753, AC068234.3, ENSG00000263293, SCRN2, SP6, HOXB6, HOXB7, ENSG00000244649, LINC03057, ENSG00000229944, SPOP, AC009720.1, ITGA3, PICART1, MRPL27, EME1, EPN3, ABCC3, ANKRD40, TOB1, TOB1-AS1,
NME2, TOM1L1, HLF, AC007638.1, MMD, TMEM100, NOG, DGKE, C17orf67, MSI2, ENSG00000279281, LOC101927557, AC015845.2, MRPS23, CUEDC1, ENSG00000264914, VEZF1, ENSG00000280233, DYNLL2, DYNLL2-DT, SEPTIN4-AS1, RNU1-108P, DHX40, CLTC, AC091271.1,
RPL32P32, PPM1D, AC005901.1, TLK2, STRADA, SMARCD2, GH2, AC127029.2, PRR29-AS1, TEX2, SMURF2, ENSG00000291117, AC037487.2, RGS9, CEP112, RNA5SP444, PRKCA, ENSG00000279361, NOL11, C17orf58, AMZ2, PRKAR1A, KCNJ2, KCNJ2-AS1, ENSG00000271101,
ENSG00000227036, COG1, CPSF4L, LINC00469, BTBD17, AC064805.1, NHERF1, ENSG00000266036, MIR3615, USH1G, OTOP2, KCTD2, SUMO2, GRB2, MIR3678, SAP30BP-AS1, ACOX1, TEN1, TEN1-CDK3, ZACN, ENSG00000267376, PRPSAP1, SNORD1B, SNORD1A, RNU6-227P,
MXRA7, AC005837.4, JMJD6, METTL23, ENSG00000267168, MFSD11, SRSF2, MGAT5B, LOC400622, TNRC6C, TMC6, BIRC5, ENSG00000267737, SOCS3, SOCS3-DT, RNU6-638P, TIMP2, C1QTNF1-AS1, C1QTNF1, LINC01978, GAA, AC120024.1, LOC124904076, ENSG00000289913, BAHCC1,
AC110285.4, FSCN2, FAAP100, NPLOC4, MCRIP1, AC145207.2, ARHGDIA, NPB, PCYT2, MAFG-AS1, NOTUM, RAC3, GPS1, RFNG, AC132872.1, LINC01970, ENSG00000279066, NARF, NARF-AS2, FN3KRP, ENSG00000263063, FN3K, AC024361.1, METRNL, CLUL1,
TYMS, ENSG00000176912, AP001178.1, ENSG00000265179, AP000894.3, LOC105371956, AP005329.3, ENSG00000177337, ENSG00000262001, DLGAP1-AS6, ZBTB14, MTCL1, AP000864.1, RNU2-27P, PPP4R1, ENSG00000263627, GNAL, CHMP1B, IMPA2, SPIRE1, AP005482.2, AP005131.4, AP005131.2, LINC01444, ENSG00000289624,
AC011731.1, LINC02958, ENSG00000264345, KCTD1, AC090206.1, CDH2, DSC2, ENSG00000265888, ENSG00000228835, NOL4, AC104985.1, ENSG00000280406, DTNA, ZNF396, INO80C, ENSG00000267140, ENSG00000289891, ENSG00000267404, TPGS2, KIAA1328, PIK3C3, SLC14A1, ARK2N, PIAS2, KATNAL2,
ENSG00000286583, MIR4743, ENSG00000267764, SMAD7, RPL17-C18orf32, RPL17, SNORD58B, SMUG1P1, ACAA2, SCARNA17, ENSG00000252139, ENSG00000267322, MYO5B, MRO, SMAD4, ENSG00000289868, POLI, ENSG00000277324, TCF4, AC009271.1, AC100847.1, MALT1, MALT1-AS1, LINC01926, ENSG00000224367,
LMAN1, RPLP0P12, PMAIP1, ENSG00000267620, AC090409.1, ZCCHC2, AC064801.1, BCL2, KDSR, KDSR-DT, AKR1B10P2, AC005909.2, ENSG00000264845, AC119868.2, RTTN, LOC105372180, ENSG00000265946, ZNF407, ZNF407-AS1, AC015819.2, PTGR3, MBP, ATP9B, SLC66A2, ADNP2,
ENSG00000282339, ENSG00000282508, C2CD4C, MADCAM1, CDC34, RNF126, AC004156.1, PTBP1, ELANE, KISS1R, GRIN3B, AC004528.2, TMEM259, RNU6-2, SBNO2, MIDN, FAM174C, PWWP3A, ENSG00000279488, REEP6, MBD3, AC005256.1, AC012615.1, CSNK1G2, MKNK2,
MIR4321, AC092068.2, SLC39A3, ENSG00000267001, TLE6, NFIC, SMIM44, ENSG00000252408, CACTIN-AS1, PIP5K1C, DAPK3, EEF2, PIAS4, YJU2, ENSG00000280247, ENSG00000267980, SH3GL1, UBXN6, TIPE1, DPP9, UHRF1, MIR4747, KDM4B, NRTN, FUT6,
CAPS, AC104532.2, CLPP, AC011491.3, TRIP10, GPR108, VAV1, ARHGEF18, ENSG00000267852, ENSG00000267952, RPS27AP19, TGFBR3L, SNAPC2, KANK3, ZNF558, MBD3L1, AC008734.2, OLFM2, SHFL, DNMT1, MIR4322, S1PR2, ICAM4, ENSG00000167807, FDX2,
MIR1238, ILF3, ILF3-DT, MIR199A1, MIR6793, TSPAN16, PLPPR2, EPOR, ENSG00000257355, ZNF878, ZNF844, ENSG00000248406, ENSG00000269242, JUNB, RTBDN-AS1, RTBDN, KLF1, IER2, AC011446.3, YJU2B, ENSG00000267582, MIR27A, MIR23A, MIR24-2, ENSG00000267519,
MISP3, MIR1199, ENSG00000141858, ADGRE5, DNAJB1, TECR, ENSG00000256210, ENSG00000268564, LOC124904643, WIZ, CYP4F11, ENSG00000277766, TPM4, AP1M1, AC020911.3, KLF2-DT, EPS15L1, SLC35E1, LOC105372295, NWD1, ENSG00000269095, ANO8, GTPBP3, PLVAP, CCDC194,
MVB12A, AC010319.3, PGLS, PGLS-DT, MAST3, PIK3R2, ENSG00000268173, ENSG00000269145, PDE4C, PGPEP1, FKBP8, CRLF1, KLHL26, CRTC1, SUGP2, ARMC6, NR2C2AP, HAPLN4, GATAD2A, ZNF253, ZNF93, LINC00664, AC123912.2, ZNF681, AC020905.1,
ENSG00000283403, LOC100420587, C19orf12, ENSG00000289030, CCNE1, AC008798.2, DPY19L3, DPY19L3-DT, PDCD5, NUDT19, ENSG00000267475, AC008738.7, AC008738.2, PEPD, GPI, LINC00904, ZNF792, HPN, HPN-AS1, ENSG00000285526, LSR, USF2, ENSG00000289845, LINC01531, ENSG00000288731,
ENSG00000289246, AD000090.1, HSPB6, PROSER3, KIRREL2, NFKBID, SDHAF1, ZNF461, ZNF850, ZNF850-DT, ZNF383, ZNF781, AC011479.3, DPF1, PPP1R14A, AC005625.1, RYR1, AC067969.2, ECH1, GMFG, ENSG00000290031, LGALS14, PSMC4, CCNP, PLD3,
SERTAD1, AC010271.2, BLVRB, ITPKC, ACTMAP, ENSG00000237118, HNRNPUL1, TMEM91, AC011462.4, EXOSC5, BCKDHA, B3GNT8, ERICH4, ERFL, RABAC1, CIC, PAFAH1B3, PRR19, ZNF575, CADM4, SMG9, ZNF230, ZNF230-DT, ZNF223, ZNF224,
BCL3, AC092306.1, BCAM, MARK4, KLC3, POLR1G, ERCC1, OPA3, GPR4, FBXO46, SIX5, DMPK, ENSG00000268434, SYMPK, FOXA3, CCDC61, LOC105372424, AC007193.2, ENSG00000279161, DACT3, DACT3-AS1, SLC1A5, AC008622.2, ENSG00000269014, ARHGAP35,
NPAS1, C5AR1, SLC8A2, NAPA, KDELR1, SACK1E, MAMSTR, FGF21, LOC105372432, AC026803.2, FTL, LIN7B, PPFIA3, HRC, TEAD2, DKKL1, FLT3LG, ENSG00000273189, RRAS, PRMT1, ADM5, AC011495.3, LOC105372435, IL4I1, ATF5,
NUP62, NR1H2, MYBPC2, ENSG00000289950, AC008743.1, SYT3, KLK1, KLK15, CD33, ENSG00000269388, LINC01530, SPACA6, ZNF841, AC022150.1, ZNF320, AC010328.1, ENSG00000290987, ZNF813, ZNF331, HMGN1P32, PRKCG, AC245884.1, AC245884.9, CDC42EP5, VN1R105P,
ENSG00000186152, KIR2DL3, TNNI3, AC010327.5, AC010327.7, MIR6802, COX6B2, ENSG00000267706, IL11, AC020922.3, SHISA7, SSC5D, ZNF524, FIZ1, CCDC106, AC008735.2, EDDM13, ZNF264, AURKC, ZNF543, ZNF304, AC005261.2, ZNF547, TRAPPC2B, ENSG00000268133,
ZNF134, AC003682.1, ZNF814, ZNF274, ZNF8-ERVK3-1, ZNF8-DT, ZNF8, RNF225, SLC27A5, UBE2M, ENSG00000267858, ENSG00000288786, TRAPPC12, COLEC11, AC017076.1, ID2-AS1, ID2, ADAM17, ENSG00000271855, YWHAQ, LOC105373418, ENSG00000289033, KLF11, AC092687.2, LINC01954,
SLC66A3, ROCK2, E2F6, RNA5SP84, AC009486.2, LOC105373436, LOC100506474, KCNS3, OSR1, WDR35, WDR35-DT, LAPTM4A, ENSG00000223734, PUM2, KLHL29, ENSG00000224361, ENSG00000279526, UBXN2A, MFSD2B, FKBP1B, TP53I3, PFN4, FAM228B, EFR3B, POMC,
ENSG00000217643, GAREM2, OST4, SLC30A3, ZNF513, GCKR, SUPT7L, SLC4A1AP, MRPL33, AC104695.4, PPP1CB, CLIP4, KRT18P52, ENSG00000242272, SPAST, RASGRP3, VIT, PRKD3, PRKD3-DT, CDC42EP3, RNU6-951P, ATL2, MAP4K3, MAP4K3-DT, ENSG00000289003,
THUMPD2, SLC8A1, ENSG00000288992, LINC01914, COX7A2L, AC010883.3, LINC01126, RN7SL531P, THADA, PREPL, CAMKMT, LINC02583, SOCS5, EPCAM, FOXN2, LOC105374593, ENSG00000239995, LOC105369165, PSME4, ACYP2, SPTBN1, RNU6-433P, RNU6-634P, PPP4R3B-DT, PPP4R3B,
LOC100129434, ENSG00000271707, SANBR, AHSA2P, ENSG00000213486, CCT4, B3GNT2, AC093159.1, AC092155.1, ENSG00000288932, ENSG00000290118, RAB1A, LOC105374780, ENSG00000232046, ENSG00000230525, PNO1, DNAAF10, PPP3R1, PPP3R1-AS1, LOC100421347, SMANTIS, SNRNP27, MXD1, PCBP1-AS1, VAX2,
ENSG00000277764, TEX261, LOC105374796, ENSG00000258881, PAIP2B, ENSG00000289327, SPR, STAMBP, ENSG00000257800, AC073263.1, BOLA3, BOLA3-DT, ENSG00000234521, ENSG00000233155, RTKN, TTC31, CCDC142, LOXL3, DOK1, POLE4, EVA1A-AS, EVA1A, TGOLN2, ENSG00000290110, RETSAT,
ELMOD3, MAT2A, PARTICL, RNF181, ENSG00000288858, ENSG00000229498, KDM3A, LOC107985911, LSP1P4, ENSG00000213355, ENSG00000259848, KCNIP3, FAHD2A, AC012307.1, AC021188.1, KANSL3, AC092636.1, ACTR1B, MGAT4A, TSGA10, LIPT1, ENSG00000273155, ENSG00000270699, CHST10, AC092168.2,
ENSG00000230140, TBC1D8, TBC1D8-AS1, RNF149, MIR5696, IL18R1, LIMS1, GCC2-AS1, BCL2L11, AC017002.6, RN7SL297P, TTL, SLC20A1, ENSG00000237753, NT5DC4, PAX8, ENSG00000225398, PGM5P4-AS1, DDX18, CCDC93, ENSG00000279227, EN1, STEAP3, LINC01101, GLI2,
LOC124907880, ENSG00000286481, AC023347.1, ENSG00000290113, BIN1, MYO7B, LIMS2, SFT2D3, AMMECR1L, AC012306.2, HS6ST1, SMPD4, MZT2B, PTPN18, POTEE, ENSG00000285819, LINC03124, RN7SKP103, LYPD1, MGAT5, ZRANB3, R3HDM1, DARS1, DARS1-AS1, HNMT,
SPOPL, ENSG00000228043, ENSG00000279166, ENSG00000234119, ENSG00000279876, LOC124900532, ENSG00000228236, LYPD6B, LYPD6, RND3, ENSG00000226213, ERMN, ACVR1C, ACVR1, TANC1, MARCHF7, AC009961.1, AC092153.1, LINC02478, RBMS1, TANK, ENSG00000224467, PSMD14-DT, AC008063.2, FAP,
FIGN, XIRP2, ENSG00000254552, STK39, MIR4774, NOSTRIN, PPIG, SP5, LINC01124, CYBRD1, HAT1, DLX1, DLX2, DLX2-DT, ALDH7A1P2, LINC01960, OLA1, WIPF1, CHRNA1, LNPK, HOXD8, MTX2, NFE2L2, AC079305.1, PDE11A,
PLEKHA3, AC010680.2, SESTD1, AC068196.1, ENSG00000234663, ITGA4, PDE1A, ITGAV, FAM171B, ZSWIM2, ENSG00000235616, ANKAR, PMS1, ORMDL1, NEMP2, NEMP2-DT, GLS, STAT1, LINC01825, SLC39A10, DNAH7, STK17B, CCDC150, ENSG00000282836, PGAP1
